Organism: Mus musculus
Source: miEAA, GO Annotations indirect mature

microRNAs (12):
mmu-miR-466f-3p, mmu-miR-466o-3p, mmu-miR-677-5p, mmu-miR-377-3p, mmu-miR-1927, mmu-miR-500-3p, mmu-miR-466m-3p, mmu-miR-1930-5p, mmu-miR-466i-3p, mmu-miR-501-3p, mmu-miR-362-3p, mmu-miR-329-3p

microRNA set: positive regulation of heterochromatin formation (GO:0031453)
